# ZBTB2 (zinc finger and BTB domain containing 2)

Organism: Homo sapiens
Source: ChEA3 tissue library, pancreas
Content: genes co-expressed with the factor in samples of this tissue

Co-expressed genes (300):
E2F3, OSBPL11, CUL1, GSPT1, SEPTIN10, FIGNL1, FEN1, ZWILCH, DCLRE1B, DNAJC9, HNRNPF, DEK, AATF, GTF2E1, SLBP, ALKBH8, TOPBP1, PAK2, RPAP3, CNOT6, ZW10, NCAPG2, RAD18, EED, PALB2,
LYAR, NAA50, TPM3, CKAP2, UBE2G1, SPDL1, MOB1A, LIN9, SMNDC1, NOLC1, RPA1, POLE3, TFAM, DSCC1, CTNNBL1, AURKA, MCM3, KIF18A, CCT6A, NUP50, AHSA1, HSPA8, DSN1, NUP153, ALYREF,
TCFL5, MYBL1, HJURP, DBF4, DDIAS, ZNF416, DNA2, QKI, CHRAC1, OBI1, WDR76, VRK2, NUCLEOLIN, SLC25A15, HNRNPM, TFDP1, STIL, CTNNAL1, EZH2, CIP2A, MCMBP, RACGAP1, MCM10, ANP32E, CENPO,
PFN1, HNRNPAB, PCNA, BORA, NSMAF, PRIM2, CBX3, SRSF1, TSR1, RRM2, SIRT1, PRC1, SYNCRIP, SET, AMMECR1L, MGME1, CEP55, AC093616.4, TBCE, ARHGAP11A, PRDM10, TCP1, NCAPH, ORC1, USP39,
CCDC134, RP11-611O2.3, NSDHL, TMPO, TPX2, RECQL, MIX23, CCNE1, RMI1, MSH2, KPNA4, GLA, GTPBP4, COTL1, BLM, HNRNPA3, ADORA2B, KCTD5, RFC4, NEIL3, NHEJ1, FBXO5, HSPD1, E2F8, CDCA5,
BUB3, CDCA8, KBTBD2, MASTL, RALB, MELK, TBP, PABIR2, BCCIP, ABCF2, MTHFD1L, KNSTRN, FCHSD2, MCM6, TFCP2, UTP18, HASPIN, ACTR3, CENPH, STRADB, BZW2, VAMP7, ZWINT, KIF14, BIRC5,
SHCBP1, EXO1, AC243687.1, PSMC3IP, RBM22, CENPA, AVEN, SENP1, NCAPG, BUB1, HENMT1, KIF4A, C9orf40, CCT5, FANCB, ZBTB9, NEDD1, CYRIB, CKAP2L, SEPHS1, SKA3, NSUN2, RYK, TAF5L, NCBP2,
CSTF2, KIF11, NFYB, CDCA7L, KIF23, RBL1, DLAT, ATIC, NUDCD1, EIF3B, ADO, HSF2BP, GARS1, WDR43, MRPS31P4, TWNK, FBXO45, TYMS, TNPO3, KIF20A, PAXIP1, HMGB2, CDC7, ZNF367, DLGAP5,
DTL, FANCI, CDV3, ABCB10, C4orf46, THAP12, PSMD11, ADSS2, RP2, G2E3, ZFP69, SAE1, LARP4, HAUS6, TTC27, SUPT16H, USP14, RFWD3, CDK1, YWHAZ, NIPA2, E2F7, AL022067.1, MTMR2, PCYT1A,
SNX5, MTFR2, SRSF2, USP1, VPS26A, POLR3C, SPAG5, DNAJB6, GTF2H1, DKC1, BUB1B, RFC2, MAT2B, RFLNB, DEPDC1, CENPN, VRK1, PRMT3, PTGES3, NAP1L4, PARPBP, CCNB1, GINS1, ZNF239, IDE,
RAD54L, DNAJA1, USP28, STYX, ECHDC1, CTPS1, NOL10, CGAS, AIDA, CHAMP1, RAN, SERTAD2, ABRAXAS2, HNRNPA2B1, ANP32A, PGBD1, WDR53, METTL4, RRS1, RP13-512J5.1, HCCS, C5orf22, ZNF296, RIOK1, ZNF354A,
WDHD1, SUPV3L1, RHOQP1, PLK4, MAK16, PITPNB, ZFP69B, PUS7, RRP36, MTA2, ZNF146, TUBGCP3, PTMA, C18orf54, AFG2B, RP11-686D22.3, CAP1, RAD51, ARHGAP19, METTL13, SKA2, CLTA, RPRD1B, POC5, GMPS
